# ZNF703

Organism: Homo sapiens
Source: miEAA, miRTarBase mature

microRNAs (113):
hsa-miR-5002-5p hsa-miR-3689a-3p hsa-miR-1207-5p hsa-miR-96-3p hsa-miR-4498 hsa-miR-92a-3p hsa-miR-542-5p hsa-miR-146b-3p hsa-miR-6780b-5p hsa-miR-1293 hsa-miR-507 hsa-miR-3122 hsa-miR-4662a-5p hsa-miR-4296 hsa-miR-889-3p hsa-miR-3913-5p hsa-miR-155-5p hsa-miR-887-5p hsa-miR-448 hsa-miR-6768-5p hsa-miR-6788-5p hsa-miR-6796-5p hsa-miR-450a-1-3p hsa-miR-4505 hsa-miR-6759-5p
hsa-miR-296-3p hsa-miR-7-2-3p hsa-miR-339-5p hsa-miR-6780a-5p hsa-miR-4483 hsa-miR-760 hsa-miR-3143 hsa-miR-3120-5p hsa-miR-4648 hsa-miR-6756-5p hsa-miR-18a-5p hsa-miR-450b-5p hsa-miR-6745 hsa-miR-4492 hsa-miR-4763-3p hsa-miR-4265 hsa-miR-5589-5p hsa-miR-8085 hsa-miR-8485 hsa-miR-4480 hsa-miR-153-3p hsa-miR-5688 hsa-miR-762 hsa-miR-92a-2-5p hsa-miR-7977
hsa-miR-1264 hsa-miR-4271 hsa-miR-5692a hsa-miR-4325 hsa-miR-4477a hsa-miR-656-3p hsa-miR-6513-5p hsa-miR-26a-5p hsa-miR-6760-5p hsa-miR-495-3p hsa-miR-200c-5p hsa-miR-4528 hsa-miR-6779-5p hsa-miR-4769-5p hsa-miR-425-3p hsa-miR-6074 hsa-miR-543 hsa-miR-6778-5p hsa-miR-299-3p hsa-miR-1273h-5p hsa-miR-4729 hsa-miR-499b-5p hsa-miR-557 hsa-miR-3938 hsa-miR-4725-3p
hsa-miR-5699-3p hsa-miR-6776-5p hsa-miR-6878-5p hsa-miR-550a-3p hsa-miR-3184-3p hsa-miR-6766-5p hsa-miR-1178-5p hsa-miR-4421 hsa-miR-3680-3p hsa-miR-5689 hsa-miR-4795-3p hsa-miR-30c-2-3p hsa-miR-491-5p hsa-miR-4322 hsa-miR-6512-5p hsa-miR-93-3p hsa-miR-4446-3p hsa-miR-129-5p hsa-miR-3651 hsa-miR-2110 hsa-miR-6877-5p hsa-miR-30c-1-3p hsa-miR-5700 hsa-miR-1233-5p hsa-miR-4654
hsa-miR-7-1-3p hsa-miR-363-5p hsa-miR-3689c hsa-miR-5089-5p hsa-miR-30b-3p hsa-miR-5001-5p hsa-miR-4672 hsa-miR-126-5p hsa-miR-3689b-3p hsa-miR-569 hsa-miR-5787 hsa-miR-6731-5p hsa-miR-6781-5p
